GO term: MSL complex
Organism: Xenopus tropicalis
Source: Gene Ontology annotations
Aspect: cellular component
Evidence codes: IBA biological aspect of ancestor; IEA electronic annotation
A histone acetyltransferase complex that catalyzes the acetylation of a histone H4 lysine residue at position 16. In human, it contains the catalytic subunit MOF, and MSL1, MSL2 and MSL3.
Identifier: GO:0072487
Parent terms: is a H4 histone acetyltransferase complex

Genes annotated directly (4):
- msl3 (MSL complex subunit 3): part of, IBA
- msl2 (MSL complex subunit 2): part of, IEA; IBA
- kat8 (K(lysine) acetyltransferase 8): part of, IEA; IBA
- msl1 (male-specific lethal 1 homolog): part of, IEA; IBA
